Organism: Mus musculus
Source: Enrichr library MGI Mammalian Phenotype 2017
Set type: genes associated with a phenotype

Genes (59):
- Grik1 (glutamate receptor, ionotropic, kainate 1)
- Cacna1b (calcium channel, voltage-dependent, N type, alpha 1B subunit)
- Cc2d1a (coiled-coil and C2 domain containing 1A)
- Bdnf (brain derived neurotrophic factor)
- Kcna1 (potassium voltage-gated channel, shaker-related subfamily, member 1)
- Tyrobp (TYRO protein tyrosine kinase binding protein)
- Sv2a (synaptic vesicle glycoprotein 2a)
- Dagla (diacylglycerol lipase, alpha)
- Gabra1 (gamma-aminobutyric acid type A receptor subunit alpha 1)
- Glra3 (glycine receptor, alpha 3 subunit)
- Rims1 (regulating synaptic membrane exocytosis 1)
- Fgf13 (fibroblast growth factor 13)
- Ptgs2 (prostaglandin-endoperoxide synthase 2)
- Chrm1 (cholinergic receptor, muscarinic 1, CNS)
- Dnm1 (dynamin 1)
- C1qa (complement component 1, q subcomponent, alpha polypeptide)
- DLX6-AS1
- Nbea (neurobeachin)
- Cnr1 (cannabinoid receptor 1)
- Chrm3 (cholinergic receptor, muscarinic 3, cardiac)
- Eif4ebp2 (eukaryotic translation initiation factor 4E binding protein 2)
- Gpr37 (G protein-coupled receptor 37)
- Snap91 (synaptosomal-associated protein 91)
- Slc6a1 (solute carrier family 6 (neurotransmitter transporter, GABA), member 1)
- Cacna1a (calcium channel, voltage-dependent, P/Q type, alpha 1A subunit)
- Chrna2 (cholinergic receptor nicotinic alpha 2 subunit)
- Slc32a1 (solute carrier family 32 (GABA vesicular transporter), member 1)
- Nlgn3 (neuroligin 3)
- Nova2 (NOVA alternative splicing regulator 2)
- Pacsin1 (protein kinase C and casein kinase substrate in neurons 1)
- Il1rapl1 (interleukin 1 receptor accessory protein-like 1)
- Pip5k1c (phosphatidylinositol-4-phosphate 5-kinase, type 1 gamma)
- Nrxn2 (neurexin II)
- Syn1 (synapsin I)
- Gabra4 (gamma-aminobutyric acid type A receptor subunit alpha 4)
- Slc6a5 (solute carrier family 6 (neurotransmitter transporter, glycine), member 5)
- Chrna4 (cholinergic receptor, nicotinic, alpha polypeptide 4)
- Gabbr1 (gamma-aminobutyric acid type B receptor subunit 1)
- Gabrg2 (gamma-aminobutyric acid type A receptor, subunit gamma 2)
- Erc2 (ELKS/RAB6-interacting/CAST family member 2)
- Kcna2 (potassium voltage-gated channel, shaker-related subfamily, member 2)
- Arhgef9 (CDC42 guanine nucleotide exchange factor 9)
- Syt1 (synaptotagmin I)
- Syt2 (synaptotagmin II)
- Doc2b (double C2, beta)
- Gabra5 (gamma-aminobutyric acid type A receptor subunit alpha 5)
- Slc6a3 (solute carrier family 6 (neurotransmitter transporter, dopamine), member 3)
- Lepr (leptin receptor)
- Camk4 (calcium/calmodulin-dependent protein kinase IV)
- Glra2 (glycine receptor, alpha 2 subunit)
- Cspg5 (chondroitin sulfate proteoglycan 5)
- Slc6a9 (solute carrier family 6 (neurotransmitter transporter, glycine), member 9)
- Dcx (doublecortin)
- Prrt2 (proline-rich transmembrane protein 2)
- Gabbr2 (gamma-aminobutyric acid type B receptor subunit 2)
- Gabrd (gamma-aminobutyric acid (GABA) A receptor, subunit delta)
- Glra1 (glycine receptor, alpha 1 subunit)
- Lhx6 (LIM homeobox protein 6)
- Syn3 (synapsin III)

Set: MP:0002945 abnormal inhibitory postsynaptic currents
